ZD-7155
Homo sapiens, Probes & Drugs

Targets (13):
- AGTR1 (angiotensin II receptor type 1): biochemical pActivity 8.42; cellular pActivity 9.26
- ALOX15 (arachidonate 15-lipoxygenase): biochemical pActivity 4.8
- CYP2C19 (cytochrome P450 family 2 subfamily C member 19): biochemical pActivity 5.3
- CYP2C9 (cytochrome P450 family 2 subfamily C member 9): biochemical pActivity 4.6
- CYP2D6 (cytochrome P450 family 2 subfamily D member 6 (gene/pseudogene)): biochemical pActivity 5.0
- CYP3A4 (cytochrome P450 family 3 subfamily A member 4): biochemical pActivity 4.7
- DRD3 (dopamine receptor D3): biochemical pActivity 6.57
- DRD4 (dopamine receptor D4): biochemical pActivity 6.26
- HSD17B10 (hydroxysteroid 17-beta dehydrogenase 10): biochemical pActivity 4.4
- LEF: biochemical pActivity 4.9
- MAPK1 (mitogen-activated protein kinase 1): biochemical pActivity 4.6
- OPRM1 (opioid receptor mu 1): biochemical pActivity 5.2
- TSHR (thyroid stimulating hormone receptor): biochemical pActivity 4.7
